# 419 proteins down-regualated at 2h in SARS-CoV-2 infected cells from Bouhaddou et al. 2020

Organism: Homo sapiens
Source: Enrichr library COVID-19 Related Gene Sets 2021
Set type: gene sets from coronavirus studies: infection signatures, host interactors and screen hits
Resource: https://maayanlab.cloud/covid19/

Genes (415):
CLCC1, KIF2C, SNRK, EPS15L1, MVB12B, TSSC4, CDCA7, CHAF1B, ABL1, PHRF1, PHYHIPL, UCKL1, ABL2, FRMD8, MUS81, H1-3, PLEC, ARHGAP31, ZC3H18, KRI1, NUFIP2, BBX, GPKOW, GIGYF1, TCF20,
SPP1, FAM53A, EML4, NCOR2, PPHLN1, ADGRG6, EPB41L1, TMEM184B, LUZP1, KPNA6, DCLK1, WIZ, RSL1D1, PKP4, TCOF1, REEP4, CNNM3, BAZ1A, PPP1R18, HJURP, PAK2, TAGLN2, CBARP, RRP1B, SRRM1,
KIF13B, MTDH, RAD54L2, EEF2K, MEF2A, SLC4A4, DNMT1, EMD, ANKRD39, SRCAP, SUB1, RANBP2, ERBIN, PMS2, MYCBP2, MICAL3, MIDEAS, NHSL3, TBC1D1, NUP210, CAMSAP1, PNISR, ZNF638, PCF11, RPS6KB1,
KAT7, AFDN, DNTTIP2, TTN, PI4KA, ASAP1, TP53I11, ALB, MAST2, CCDC6, FNDC3B, SEC16A, DGKQ, NCOR1, CLIP2, CDK13, MAP3K7, SEPTIN9, NCAPD2, KIAA0930, SMTN, RUNX1T1, AGFG1, BUB1, CRYBG1,
TOP2A, OSBPL11, AKAP11, BRD1, LCE3D, POM121C, CHTOP, ABCC3, USP36, TOMM34, SEMA6A, ANLN, WDR44, LMNB1, EPB41L2, WDFY3, ANKLE2, PPP2R5D, GPRIN1, MKI67, H1-4, NCAPH, EPS8, NELFA, NHS,
AKTIP, ZDHHC5, RIF1, TNFRSF10B, AJUBA, CHAMP1, MTUS1, ARHGAP29, ALKBH5, CTPS1, ARID1B, MTCL1, KDM1A, RASSF8, SYNM, ULK1, STARD13, KMT2D, RB1, TMPO, MGA, CDYL, PRICKLE2, SRGAP1, ARAF,
MAPK9, ABI2, MACF1, MAPKAP1, RICTOR, RSRC2, EPN1, CDK12, APBB2, TAB2, RAPGEF1, PHACTR2, ARHGEF5, SNAPIN, RPS10, MDC1, CLASP1, ZC3H13, HERC1, SYNPO, PLEKHH2, TOR1AIP1, BMPR2, CRK, CEP170B,
CIAPIN1, NCOA1, LRCH3, MAP7D1, XRN2, POLA1, DYNC1LI1, ARHGEF2, OPTN, AKT1, GRIP1, ZEB1, SUDS3, ECT2, EHMT2, PPP1R12A, RANBP3, WDR91, DMWD, CTNND1, SLC20A1, LMNA, TOM1, AKAP13, PKP2,
MAP1S, HECTD1, SMAP2, PDLIM4, U2SURP, ORC1, CDC23, SFSWAP, NELFE, PROSER2, PXN, HABP4, NONO, NOLC1, HNRNPU, LCE3E, C2CD2L, MAP2K3, TBC1D10B, PLEKHA5, ARID1A, TBC1D9B, MARCKS, TP53, FAM53C,
STK11IP, HAUS6, LNPK, THOC2, DOCK7, UBAP2L, RFC1, SEC61B, LARP4, SP3, YAP1, CCDC86, ZNHIT2, TONSL, GOLGA4, ADAR, WDR20, HIRIP3, TPX2, GFAP, CCDC88A, NF1, APC, GSK3A, ZNF609,
ANK2, DENND4C, NPM1, ABI1, ARHGAP39, USP15, SMARCA1, KATNA1, SRRM2, TNS1, CHAF1A, BAZ1B, CLIP1, CIT, THRAP3, AKR7L, ATXN2, CBX8, SOBP, CRTC3, AHNAK, RPA1, AUTS2, PBK, DCDC2,
KANK2, SURF6, MYO9B, HCFC1, PLK1, SLCO4A1, JMJD1C, BOD1L1, STMN1, LSM14A, POLDIP3, KIAA1671, PHLDB2, CC2D1B, DPYSL5, RUNX1, CDCA2, SNTB2, SOWAHC, GEM, SUN2, NUCKS1, PALLD, CSRP1, NUP214,
ZC3HAV1, HS1BP3, TNS3, ZFC3H1, CPD, ZC3HC1, EP400, RBM7, PANK2, WDR47, PCM1, PSIP1, PRRT3, SIN3A, DCAF1, SLAIN2, C2CD4C, CNOT2, SNAP23, LMNB2, DBNL, DBN1, MARK3, LARP1, LIG3,
SPAG9, ANAPC1, SLC9A1, PTPN14, FLNC, CEP170, KLC4, RUSC2, STK17A, DVL3, STIM2, VIM, PHLDB1, MSL3, AFF4, JCAD, RALGAPA2, STRIP1, TNFAIP3, PLEKHA2, MEPCE, FRMD4A, TRAFD1, RANBP10, BAG3,
LIMA1, ACIN1, MICALL1, KLC2, NEDD4L, SCAMP3, POM121, ID2, CXADR, TRIP12, KMT2A, SHROOM2, PIKFYVE, DGCR8, OSBPL3, NUP153, NEK1, GSK3B, PPP1R12C, ATL3, ELAVL1, BCL9L, SRRT, PPFIA3, ZFAND3,
BAG4, REPS1, TJP1, H1-2, RBM15, PTPRU, MARK2, BAIAP2, AMBRA1, KHDRBS1, JPT2, KHSRP, AHSG, RHBDF2, EIF4ENIF1, KDM2A, TBC1D4, TP53BP1, SCAF11, PTPN13, SLC25A46, EIF4B, ITPRID2, IREB2, NCOA2,
ZYX, POLA2, GBF1, ATXN2L, ARHGEF11, LARP4B, NSRP1, CAMSAP2, ADD3, PRICKLE1, RGS10, PUM1, FMNL3, BCOR, ETV3
